Zbtb43
Mus musculus, miEAA, miRTarBase mature

microRNAs (2):
mmu-miR-34b-5p, mmu-miR-7b-5p
